Organism: Mus musculus
Source: MSigDB 2026.2.Mm, Mammalian Phenotype Ontology

Members (9):
Arhgef1, Bach2, Asb2, Spink6, Cog6, Cox14, Pgap4, Ube3c, Tmprss6

Set: MP_ABNORMAL_LY6C_POSITIVE_IMMATURE_NK_CELL_NUMBER
anomaly in the number of immature NK cells expressing the memory marker Ly6C
Exact source: MP:0013668
